Organism: Rattus norvegicus
Source: Rat Genome Database disease ontology annotations
Evidence codes: ISO sequence orthology; ISS sequence or structural similarity

Genes annotated directly (3):
- Ank2 (ankyrin 2): ISO from ClinVar
- Bmpr1b (bone morphogenetic protein receptor type 1B): ISO from ClinVar
- Gdf5 (growth differentiation factor 5): ISO from CTD; ISO from OMIM; ISO PMID:12121354; 2 more

Disease: fibular hypoplasia and complex brachydactyly
An acromesomelic dysplasia that is characterized by severe reduction or absence of the fibula and complex brachydactyly.
Identifier: DOID:0050790
Synonyms: acromesomelic dysplasia 2B; AMD2B; Du Pan syndrome
Parent terms: is a brachydactyly; is a autosomal recessive disease; is a acromesomelic dysplasia
